Organism: Rattus norvegicus
Source: Gene Ontology annotations
Aspect: biological process
Evidence codes: ISO sequence orthology

Genes annotated directly (1):
- Smarcb1 (SWI/SNF related BAF chromatin remodeling complex subunit B1): acts upstream of or within, ISO

GO term: single stranded viral RNA replication via double stranded DNA intermediate
A viral genome replication where the template is single-stranded RNA (ssRNA), and which proceeds via a double stranded DNA (dsDNA) intermediate molecule. Viral genomic RNA is first reverse transcribed into dsDNA, which integrates into the host chromosomal DNA, where it is transcribed by host RNA polymerase II.
Identifier: GO:0039692
Synonyms: retroviral genome replication
Parent terms: is a viral RNA genome replication
